Organism: Homo sapiens
Source: Enrichr library Rummagene signatures
Set type: gene sets mined from supplementary tables of open-access papers
Resource: https://rummagene.com/

Labelled down (21):
RPS26 IKZF3 LIMS1 FOSB TBC1D4 KLRB1 RGCC FOS CD2 GLRX MT1X GIMAP7 MT2A RNF19A RPS26P11 EZR RALA LGALS3 ITGB1 MAF CCL20

Gene set: PMC9589005-mmc2.xlsx-DP DN 1-Unnamed 0
Study: PMC9589005
